# Excessive wrinkled skin

Organism: Homo sapiens
Source: DisGeNET, all sources
Class: Anatomical Abnormality

Score 0.1 to 0.3 (25):
- ABCC6 (ATP binding cassette subfamily C member 6)
- ATP6V1A (ATPase H+ transporting V1 subunit A)
- ATP6V1E1 (ATPase H+ transporting V1 subunit E1)
- BRAF (B-Raf proto-oncogene, serine/threonine kinase)
- COL3A1 (collagen type III alpha 1 chain)
- DKC1 (dyskerin pseudouridine synthase 1)
- FGFR3 (fibroblast growth factor receptor 3)
- KRAS (KRas proto-oncogene, GTPase)
- PARN (poly(A)-specific ribonuclease)
- ENPP1 (ectonucleotide pyrophosphatase/phosphodiesterase 1)
- PIK3R1 (phosphoinositide-3-kinase regulatory subunit 1)
- MAP2K1 (mitogen-activated protein kinase kinase 1)
- MAP2K2 (mitogen-activated protein kinase kinase 2)
- PTEN (phosphatase and tensin homolog)
- PTPN11 (protein tyrosine phosphatase non-receptor type 11)
- PYCR1 (pyrroline-5-carboxylate reductase 1)
- RAF1 (Raf-1 proto-oncogene, serine/threonine kinase)
- SMARCA2 (SWI/SNF related BAF chromatin remodeling complex subunit ATPase 2)
- TERT (telomerase reverse transcriptase)
- ADAMTS2 (ADAM metallopeptidase with thrombospondin type 1 motif 2)
- ATP6V0A2 (ATPase H+ transporting V0 subunit a2)
- TINF2 (TERF1 interacting nuclear factor 2)
- RTEL1 (regulator of telomere elongation helicase 1)
- ACD (ACD shelterin complex subunit and telomerase recruitment factor)
- TWIST2 (twist family bHLH transcription factor 2)

UMLS: C4024890
